Phenotype: cleavage furrow ingression
Species: Danio rerio
Database: ZFIN single-gene phenotypes, by affected structure or process
Description: Advancement of the cleavage furrow from the outside of the cell inward towards the center of the cell. The cleavage furrow acts as a 'purse string' which draws tight to separate daughter cells during cytokinesis and partition the cytoplasm between the two daughter cells. The furrow ingresses until a cytoplasmic bridge is formed.
Identifier: GO:0036090
Synonyms: cleavage furrow contraction
Parent terms: is a cytokinetic process; is a plasma membrane invagination; part of cytoskeleton-dependent cytokinesis
Aspect: biological process

Genes whose perturbation gives this phenotype (2):
- igf2bp3 (insulin like growth factor 2 mRNA binding protein 3): (disrupted) igf2bp3<hza58/hza58> (AB) ZDB-PUB-200305-5; (disrupted) igf2bp3<hza57/hza57> (AB) ZDB-PUB-200305-5
- nebel: (process quality) nebel<t23/+> (AB) ZDB-PUB-180418-2; (decreased occurrence) nebel<t23/+> (AB) ZDB-PUB-180418-2
